Relations of Homo sapiens THSD4 in curated interaction databases, through Pathway Commons

THSD4 interacts with ALMS1 (IntAct/BioGRID) [PMID 28514442, 33961781]; APPBP2 (IntAct/BioGRID) [PMID 28514442]; ARID5B (IntAct/BioGRID) [PMID 28514442]; BCAN (BioGRID) [PMID 33961781]; BTNL2 (BioGRID) [PMID 33961781]; CDHR4 (BioGRID) [PMID 33961781]; CEP164 (IntAct/BioGRID) [PMID 28514442, 33961781]; CFC1 (BioGRID) [PMID 33961781]; DNAJB9 (BioGRID) [PMID 33961781]; DNASE1L1 (BioGRID) [PMID 33961781]; EDN3 (BioGRID) [PMID 33961781]; ELSPBP1 (BioGRID) [PMID 33961781]; EPDR1 (BioGRID) [PMID 33961781]; ETV3 (BioGRID) [PMID 33961781]; FBXO2 (BioGRID) [PMID 33961781]; FHL3 (BioGRID) [PMID 33961781]; FOXG1 (IntAct/BioGRID) [PMID 28514442]; GGH (BioGRID) [PMID 33961781]; GLI3 (IntAct/BioGRID) [PMID 28514442]; HELZ (IntAct/BioGRID) [PMID 28514442, 33961781]; HOXD13 (BioGRID) [PMID 33961781]; HSPA2 (IntAct/BioGRID) [PMID 28514442]; HSPA8 (IntAct/BioGRID) [PMID 28514442, 33961781]; KANK2 (IntAct/BioGRID) [PMID 28514442, 33961781]; KANSL1 (BioGRID) [PMID 33961781].
THSD4 interacts with KRBA1 (IntAct/BioGRID) [PMID 28514442, 33961781]; LOXL4 (BioGRID) [PMID 33961781]; LY86 (BioGRID) [PMID 33961781]; MFAP4 (BioGRID) [PMID 33961781]; MLF1 (IntAct/BioGRID) [PMID 28514442, 33961781]; MTDH (BioGRID) [PMID 22199357]; NCR3 (BioGRID) [PMID 33961781]; NPTX1 (BioGRID) [PMID 33961781]; NUFIP2 (IntAct/BioGRID) [PMID 28514442]; NXPH3 (BioGRID) [PMID 33961781]; OFD1 (IntAct/BioGRID) [PMID 28514442]; PI15 (BioGRID) [PMID 33961781]; PRG2 (BioGRID) [PMID 33961781]; RIPK1 (IntAct/BioGRID) [PMID 28514442, 33961781]; SDF2L1 (BioGRID) [PMID 33961781]; TRIM68 (BioGRID) [PMID 33961781]; UQCC1 (BioGRID) [PMID 33961781]; USP54 (IntAct/BioGRID) [PMID 28514442, 33961781]; VIRMA (BioGRID) [PMID 29507755]; VSIG8 (IntAct/BioGRID) [PMID 28514442, 33961781]; WDR76 (BioGRID) [PMID 31353912]; ZNF195 (IntAct/BioGRID) [PMID 28514442, 33961781]; ZNF281 (BioGRID) [PMID 33961781]; ZNF609 (IntAct/BioGRID) [PMID 28514442, 33961781].